Signature: IL11 PATHWAY
Species: Homo sapiens
Database: PTMsigDB
Category: NetPath pathway sites

Proteins with sites that go up (11):
- STAT1 (signal transducer and activator of transcription 1): Y701 up
- MAPK3 (mitogen-activated protein kinase 3): T202 up; Y204 up
- CHUK (component of inhibitor of nuclear factor kappa B kinase complex): T23 up
- JAK1 (Janus kinase 1): Y1034 up; Y1035 up
- RELA (RELA proto-oncogene, NF-kB subunit): S536 up
- AKT1 (AKT serine/threonine kinase 1): S473 up
- MAPK1 (mitogen-activated protein kinase 1): T185 up; Y187 up
- RPS6KB1 (ribosomal protein S6 kinase B1): S447 up; T444 up
- PIK3R1 (phosphoinositide-3-kinase regulatory subunit 1): Y508 up
- STAT3 (signal transducer and activator of transcription 3): S727 up; Y705 up
- RPS6 (ribosomal protein S6): S235 up; S236 up
